# GOBP_RELEASE_OF_SEQUESTERED_CALCIUM_ION_INTO_CYTOSOL

Organism: Mus musculus
Source: MSigDB 2026.2.Mm, GO biological process

release of sequestered calcium ion into cytosol

Members (130):
Abl1, Akap6, Ank2, Aplnr, Atg5, Bax, Bdkrb1, Cacna1c, Cacna1s, Calm1, Calm2, Calm3, Calml3, Camk2d, Capn3, Casq1, Casq2, Ccl19, Ccl21a, Ccl21b, Ccl3, Ccr5, Ccr7, Cd19, Cemip,
Chd7, Cherp, Clec4b1, Coro1a, Cx3cl1, Cxcl10, Cxcl9, Cxcr3, Cyba, Ddit3, Dhrs7c, Diaph1, Dmd, Drd1, Drd2, Ednra, Ero1a, F2, F2r, F2rl3, Fasl, Fcrl5, Fgf2, Fkbp1a, Fkbp1b,
Flna, Ghitm, Glp1r, Gp1ba, Gp1bb, Gp5, Gp9, Gper1, Gpr39, Gstm7, Gsto1, Hrc, Htr2a, Htr2b, Htr2c, Ibtk, Il13, Itgav, Itgb3, Itpr1, Itpr2, Itpr3, Jph3, Jsrp1, Kcnk16,
Lck, Letm1, Lhcgr, Lime1, Lyn, Mcoln1, Mettl21c, Ms4a2, Ngf, Nol3, Npsr1, Ntsr1, P2rx7, P2ry6, Pde4d, Pdpk1, Pkd2, Plcb1, Plcb2, Plcb3, Plce1, Plcg1, Plcg2, Plch1, Plch2,
Plcl1, Plcl2, Pln, Prkce, Prkd1, Ptgdr2, Ptk2b, Ptpn6, Ptprc, Ryr1, Ryr2, Ryr3, Selenon, Slc8a1, Slc8b1, Snca, Sri, Tgfb1, Tgfb2, Thy1, Tmem38a, Tmem38b, Tmem65, Tpcn2, Trdn,
Trpc1, Trpm2, Ubash3b, Xcl1, Xcr1

Exact source: GO:0051209
